Organism: Homo sapiens
Source: Orphanet rare diseases and associated genes

Associated genes (1):
- KCNJ6 (potassium inwardly rectifying channel subfamily J member 6): disease-causing germline mutation(s), PMID:25620207

Disease: Keppen-Lubinsky syndrome
A rare, genetic, primary lipodystrophy syndrome characterized by severe developmental delay and intellectual disability, hypertonia, hyperreflexia, microcephaly, tightly adherent skin, an aged appearance, severe generalized lipodystrophy, and distinct facial dysmorphism which includes large prominent eyes, narrow nasal bridge, tented upper lip vermilion, an open mouth, and high-arched palate. Laboratory analysis of serum and urine are normal.
Identifier: ORPHA:435628
Parent terms: is a Multiple congenital anomalies/dysmorphic syndrome-intellectual disability; is a Genetic lipodystrophy; is a Neurological channelopathy of the central nervous system due to a genetic potassium channel defect; is a Genetic multiple congenital anomalies/dysmorphic syndrome-intellectual disability
